Compound: PD216822
Species: Homo sapiens
Database: Probes & Drugs

Targets (4):
- PDE4C (phosphodiesterase 4C): biochemical pActivity 5.22
- PDE4D (phosphodiesterase 4D): biochemical pActivity 5.22
- PDE4A (phosphodiesterase 4A): biochemical pActivity 5.22
- PDE4B (phosphodiesterase 4B): biochemical pActivity 5.22
